AXDND1 (Homo sapiens): relations recorded in curated interaction databases

AXDND1 interacts with PIGT (BioGRID) [PMID 33961781]; PLEC (IntAct/BioGRID) [PMID 30021884]; SLC32A1 (BioGRID) [PMID 33961781]; SLC39A5 (BioGRID) [PMID 33961781]; SRP68 (IntAct/BioGRID) [PMID 28514442, 33961781]; SRP72 (BioGRID) [PMID 33961781]; SYNE1 (IntAct/BioGRID) [PMID 30021884]; SYNE2 (BioGRID) [PMID 30021884]; UNC5CL (BioGRID) [PMID 33961781]; ZFR (IntAct/BioGRID) [PMID 30021884].